# layer formation in cerebral cortex

Organism: Homo sapiens
Source: miEAA, miRPathDB GO Biological process mature

microRNAs (3):
- hsa-miR-133b
- hsa-miR-624-3p
- hsa-miR-885-5p
